# basic amino acid transmembrane transport

Organism: Aspergillus nidulans FGSC A4
Source: Gene Ontology annotations
Aspect: biological process
Evidence codes: IEA electronic annotation

The directed movement of basic amino acids from one side of a membrane to the other.

Genes annotated directly: involved in, IEA (7):
ANIA_00201, ANIA_01766, ANIA_02531, ANIA_03888, ANIA_05198, ANIA_08340, ANIA_09165

Further genes annotated to more specific terms (8):
- ANIA_03665 (sulfate transporter family protein)
- ANIA_04477 (putative amino acid transporter)
- ANIA_04941 (PQ-loop repeat-containing protein)
- ANIA_05720 (PQ loop repeat-containing G-protein coupled receptor gprJ)
- ANIA_07766 (uncharacterized protein)
- ANIA_10166 (PQ-loop repeat-containing protein)
- ANIA_10338 (putative amino acid transporter)
- ANIA_10804 (battenin family protein)

Identifier: GO:1990822
Parent terms: is a amino acid transmembrane transport; is a basic amino acid transport
Child terms with annotated genes: basic amino acid transmembrane export from vacuole (4); basic amino acid transmembrane import into vacuole (2); L-histidine transmembrane export from vacuole (1); L-arginine transmembrane transport (4)
